# KDM5B (lysine demethylase 5B) (part 1 of 8)

Organism: Homo sapiens
Source: GTRD 20.06
Method: at least one ChIP-seq meta-cluster of the factor in the promoter, -1000 to +100 bp from the transcription start site

Bound genes (21630):
A1BG, A1BG-AS1, A2M-AS1, A2ML1, AAAS, AACS, AADAT, AAGAB, AAK1, AAMDC, AAMP, AANAT, AAR2, AARD, AARS1, AARS2, AARSD1, AASDH, AASDHPPT, AASS, AATBC, AATF, ABAT, ABCA1, ABCA11P,
ABCA13, ABCA15P, ABCA17P, ABCA2, ABCA3, ABCA4, ABCA5, ABCA7, ABCB1, ABCB10, ABCB6, ABCB7, ABCB8, ABCB9, ABCC1, ABCC10, ABCC11, ABCC12, ABCC13, ABCC3, ABCC4, ABCC5, ABCC5-AS1, ABCC6, ABCC6P2,
ABCC8, ABCD1, ABCD3, ABCD4, ABCE1, ABCF1, ABCF2, ABCF3, ABCG1, ABCG2, ABCG4, ABHD1, ABHD10, ABHD11, ABHD12, ABHD13, ABHD14A, ABHD14A-ACY1, ABHD14B, ABHD15, ABHD16A, ABHD17A, ABHD17B, ABHD17C, ABHD18,
ABHD2, ABHD3, ABHD4, ABHD5, ABHD6, ABHD8, ABI1, ABI2, ABI3, ABITRAM, ABL1, ABL2, ABLIM1, ABLIM2, ABLIM3, ABO, ABR, ABRACL, ABRAXAS1, ABRAXAS2, ABT1, ABTB1, ABTB2, ABTB3, AC000035.1,
AC001226.1, AC002128.1, AC002310.2, AC002310.4, AC002384.1, AC002456.1, AC002470.1, AC002472.1, AC002480.4, AC003101.2, AC003102.1, AC003685.1, AC003965.2, AC003986.1, AC003986.2, AC003991.1, AC004054.1, AC004069.1, AC004080.1, AC004080.2, AC004156.1, AC004223.2, AC004233.1, AC004233.2, AC004233.3,
AC004522.3, AC004528.1, AC004584.3, AC004597.1, AC004706.1, AC004754.1, AC004771.3, AC004771.4, AC004803.1, AC004817.3, AC004825.2, AC004839.2, AC004854.2, AC004869.2, AC004895.1, AC004908.2, AC005008.2, AC005013.1, AC005096.1, AC005162.2, AC005224.1, AC005225.2, AC005229.4, AC005256.1, AC005288.1,
AC005304.1, AC005324.5, AC005332.1, AC005332.4, AC005342.1, AC005381.1, AC005387.2, AC005479.2, AC005486.1, AC005519.1, AC005520.5, AC005523.1, AC005537.1, AC005562.1, AC005606.1, AC005606.2, AC005609.4, AC005609.5, AC005614.1, AC005618.1, AC005625.1, AC005696.1, AC005696.2, AC005759.1, AC005779.2,
AC005785.1, AC005786.2, AC005789.1, AC005828.3, AC005837.4, AC005856.1, AC005920.1, AC005920.3, AC005944.1, AC005972.1, AC005972.3, AC006058.3, AC006115.1, AC006116.9, AC006159.2, AC006213.2, AC006238.1, AC006299.1, AC006435.3, AC006449.6, AC006450.2, AC006483.2, AC006504.7, AC006960.3, AC006974.1,
AC006974.2, AC007029.1, AC007223.1, AC007250.1, AC007336.2, AC007370.2, AC007375.3, AC007389.5, AC007405.2, AC007405.3, AC007463.1, AC007491.1, AC007493.2, AC007527.1, AC007563.2, AC007601.2, AC007637.1, AC007656.2, AC007663.3, AC007663.4, AC007686.3, AC007834.1, AC007849.1, AC007881.3, AC007950.2,
AC007952.4, AC007991.3, AC008083.3, AC008115.1, AC008147.1, AC008280.3, AC008403.3, AC008406.3, AC008438.2, AC008443.3, AC008443.4, AC008494.3, AC008522.1, AC008525.2, AC008543.5, AC008569.2, AC008572.1, AC008608.2, AC008622.2, AC008641.1, AC008655.2, AC008659.1, AC008667.3, AC008667.4, AC008676.1,
AC008686.1, AC008687.2, AC008687.3, AC008705.2, AC008734.2, AC008735.1, AC008735.2, AC008736.2, AC008738.1, AC008738.2, AC008750.5, AC008763.1, AC008764.6, AC008825.1, AC008875.1, AC008897.2, AC008957.3, AC008966.2, AC009041.1, AC009061.1, AC009065.7, AC009086.2, AC009088.3, AC009093.2, AC009093.4,
AC009097.2, AC009097.4, AC009102.2, AC009118.2, AC009126.1, AC009133.2, AC009133.4, AC009148.1, AC009163.7, AC009229.1, AC009292.2, AC009309.1, AC009320.1, AC009403.2, AC009486.1, AC009487.1, AC009487.3, AC009495.3, AC009509.2, AC009522.1, AC009560.1, AC009570.1, AC009720.1, AC009779.5, AC009812.1,
AC009831.1, AC009902.3, AC009961.1, AC010198.1, AC010201.1, AC010205.1, AC010223.1, AC010271.2, AC010280.1, AC010300.1, AC010319.3, AC010319.5, AC010320.1, AC010325.2, AC010327.5, AC010333.3, AC010335.1, AC010336.1, AC010336.3, AC010451.2, AC010487.3, AC010504.1, AC010525.1, AC010536.2, AC010542.4,
AC010542.5, AC010547.2, AC010595.1, AC010654.1, AC010719.1, AC010735.2, AC010761.1, AC010761.2, AC010761.5, AC010761.6, AC010894.3, AC010907.2, AC010913.1, AC010973.2, AC010980.1, AC010997.2, AC010997.3, AC010997.5, AC011005.4, AC011352.1, AC011352.3, AC011374.1, AC011445.2, AC011455.1, AC011461.1,
AC011465.1, AC011466.1, AC011468.3, AC011468.5, AC011472.3, AC011479.3, AC011481.1, AC011495.3, AC011497.1, AC011498.1, AC011498.6, AC011500.3, AC011509.2, AC011511.3, AC011516.1, AC011586.1, AC011700.1, AC011731.1, AC011773.1, AC011815.1, AC011816.2, AC012038.2, AC012150.1, AC012306.2, AC012313.7,
AC012313.9, AC012358.3, AC012366.1, AC012368.1, AC012435.3, AC012456.2, AC012464.3, AC012467.1, AC012485.1, AC012501.2, AC012508.2, AC012531.1, AC012615.1, AC012615.2, AC012615.4, AC012676.1, AC013394.1, AC013403.2, AC013480.1, AC013553.3, AC013565.3, AC013724.1, AC013726.1, AC013731.1, AC015574.1,
AC015631.1, AC015712.1, AC015712.7, AC015726.1, AC015726.2, AC015795.1, AC015802.4, AC015802.5, AC015813.1, AC015813.4, AC015849.2, AC015871.4, AC015878.2, AC015908.4, AC015912.3, AC015967.1, AC016027.1, AC016257.1, AC016405.2, AC016526.4, AC016700.3, AC016737.2, AC016738.1, AC016773.1, AC016831.1,
AC016876.3, AC017083.1, AC017100.1, AC017104.3, AC018445.1, AC018450.1, AC018450.2, AC018511.1, AC018511.2, AC018521.2, AC018521.3, AC018521.4, AC018521.7, AC018529.1, AC018552.2, AC018553.1, AC018558.2, AC018653.1, AC018653.3, AC018690.1, AC018695.6, AC018730.1, AC018731.1, AC018755.1, AC018761.2,
AC018809.1, AC018814.1, AC018904.2, AC018926.1, AC018926.2, AC019131.1, AC019254.1, AC019349.1, AC020558.1, AC020559.1, AC020656.1, AC020658.3, AC020659.2, AC020661.4, AC020765.2, AC020900.1, AC020910.5, AC020922.4, AC020934.2, AC020978.4, AC020978.5, AC021016.3, AC021134.1, AC021188.1, AC021242.3,
AC021422.1, AC021491.1, AC021549.1, AC021739.5, AC022007.1, AC022034.4, AC022098.2, AC022098.4, AC022113.1, AC022146.2, AC022154.1, AC022182.1, AC022201.2, AC022364.1, AC022447.2, AC022509.3, AC022509.4, AC022613.2, AC022706.1, AC022784.3, AC022858.1, AC022884.1, AC022916.1, AC022929.2, AC023137.1,
AC023300.1, AC023509.3, AC023632.6, AC023669.1, AC023790.2, AC023794.6, AC023825.2, AC024267.6, AC024575.1, AC024614.4, AC024651.2, AC024909.1, AC025048.1, AC025162.2, AC025165.4, AC025165.5, AC025187.1, AC025262.1, AC025280.2, AC025283.2, AC025287.2, AC025437.4, AC025437.5, AC025442.1, AC025580.3,
AC025754.1, AC025766.1, AC025857.2, AC025946.1, AC026124.2, AC026191.1, AC026202.2, AC026202.3, AC026316.2, AC026458.2, AC026461.3, AC026462.4, AC026471.1, AC026691.1, AC026726.1, AC026770.1, AC026780.1, AC026780.2, AC026785.3, AC026803.2, AC026954.3, AC026979.3, AC027031.2, AC027088.2, AC027277.2,
AC027279.1, AC027290.1, AC027307.1, AC027307.3, AC027373.1, AC027449.1, AC027451.1, AC027601.3, AC027644.3, AC027682.4, AC027682.6, AC027796.1, AC027801.1, AC027801.3, AC027808.2, AC032019.1, AC034102.3, AC034102.6, AC034223.1, AC040169.3, AC040914.1, AC040934.1, AC044849.1, AC048341.2, AC051619.6,
AC051619.7, AC051619.8, AC051649.1, AC053503.5, AC055716.3, AC055811.1, AC055811.3, AC060234.3, AC061961.1, AC062004.1, AC063976.1, AC064801.1, AC064807.3, AC064836.3, AC066612.2, AC067750.1, AC067751.1, AC067817.1, AC067930.1, AC068025.1, AC068205.2, AC068389.2, AC068418.1, AC068473.5, AC068580.1,
AC068643.1, AC068675.1, AC068724.1, AC068790.6, AC068831.6, AC068987.2, AC069148.1, AC069185.1, AC069213.1, AC069234.1, AC069287.2, AC069503.1, AC073046.1, AC073050.1, AC073263.1, AC073263.2, AC073283.2, AC073314.1, AC073333.1, AC073389.1, AC073508.3, AC073626.1, AC073657.1, AC073842.2, AC073896.4,
AC073957.1, AC073957.2, AC074011.1, AC074032.1, AC074044.1, AC074050.2, AC074194.1, AC074212.1, AC074237.1, AC074286.1, AC074327.1, AC078802.1, AC078828.1, AC078846.1, AC078850.2, AC078852.2, AC078883.2, AC078909.1, AC078929.1, AC079174.1, AC079305.1, AC079305.3, AC079310.1, AC079313.2, AC079336.1,
AC079384.1, AC079414.3, AC079447.1, AC079610.1, AC079801.1, AC079834.2, AC079949.1, AC080013.5, AC080078.1, AC080188.1, AC083843.2, AC083862.2, AC083880.1, AC084018.1, AC084018.2, AC084082.1, AC084116.1, AC084125.1, AC084125.4, AC084211.1, AC084262.1, AC084809.1, AC084871.1, AC084879.2, AC087164.1,
AC087190.2, AC087222.1, AC087239.1, AC087276.2, AC087280.2, AC087289.2, AC087388.1, AC087392.5, AC087521.3, AC087623.1, AC087623.2, AC087742.1, AC087752.3, AC089999.1, AC090115.1, AC090116.1, AC090150.2, AC090155.1, AC090236.2, AC090360.1, AC090527.3, AC090587.2, AC090589.2, AC090607.5, AC090630.1,
AC090692.1, AC090791.1, AC090826.2, AC090844.2, AC090912.1, AC090983.1, AC091045.1, AC091062.1, AC091133.3, AC091180.3, AC091212.1, AC091271.1, AC091564.2, AC091564.6, AC091965.1, AC092068.2, AC092078.1, AC092117.1, AC092119.3, AC092143.2, AC092171.4, AC092279.1, AC092295.1, AC092431.1, AC092447.4,
AC092468.1, AC092567.1, AC092590.1, AC092634.4, AC092667.1, AC092675.1, AC092687.2, AC092718.4, AC092720.1, AC092807.1, AC092807.3, AC092818.1, AC092920.1, AC092941.1, AC092941.2, AC092944.1, AC093072.1, AC093083.1, AC093152.1, AC093248.1, AC093249.2, AC093292.1, AC093334.1, AC093484.2, AC093503.1,
AC093512.1, AC093523.1, AC093620.1, AC093677.2, AC093702.1, AC093752.2, AC093799.1, AC093864.1, AC093904.1, AC096536.2, AC096558.2, AC096564.2, AC096649.1, AC096920.1, AC097103.1, AC097358.2, AC097372.1, AC097381.3, AC097532.2, AC097534.1, AC097639.1, AC097724.1, AC098614.1, AC098828.2, AC098850.2,
AC098934.4, AC099343.2, AC099508.1, AC099524.1, AC099541.1, AC099550.1, AC099552.3, AC099684.3, AC099811.5, AC100778.1, AC100778.2, AC100778.3, AC100788.1, AC100791.1, AC100791.2, AC100793.2, AC100835.1, AC103563.2, AC103564.1, AC103591.3, AC103702.1, AC103724.3, AC103740.2, AC103925.1, AC103952.1,
AC104012.1, AC104071.1, AC104117.3, AC104123.1, AC104129.1, AC104187.1, AC104232.2, AC104389.2, AC104389.5, AC104411.1, AC104417.2, AC104435.2, AC104472.1, AC104506.1, AC104521.1, AC104532.2, AC104564.2, AC104564.3, AC104564.4, AC104623.1, AC104640.1, AC104653.2, AC104662.2, AC104667.1, AC104758.2,
AC104984.2, AC104985.2, AC105137.2, AC105150.1, AC105219.2, AC105398.1, AC105935.1, AC106028.2, AC106028.4, AC106028.5, AC106739.1, AC106744.1, AC106789.1, AC106791.2, AC106795.3, AC106799.1, AC106820.4, AC106874.1, AC107294.3, AC107884.2, AC107976.1, AC108002.1, AC108025.1, AC108134.2, AC108142.1,
AC108488.1, AC108681.1, AC108751.4, AC108752.1, AC108868.2, AC109454.2, AC110285.2, AC110285.5, AC110285.6, AC110769.1, AC110769.2, AC112219.2, AC112220.2, AC112236.2, AC112721.2, AC112907.1, AC112907.3, AC113189.1, AC113347.4, AC114271.1, AC114401.1, AC114488.3, AC114489.1, AC114730.1, AC114737.3,
AC114803.1, AC114956.1, AC114956.3, AC115099.1, AC115522.1, AC115618.1, AC116021.1, AC116036.2, AC116312.1, AC116351.2, AC117383.1, AC117394.2, AC117500.3, AC118553.1, AC118658.1, AC118754.2, AC118755.2, AC119396.1, AC119424.1, AC119427.1, AC119677.1, AC120024.1, AC120114.2, AC120498.10, AC120498.9,
AC121338.2, AC121761.2, AC123595.2, AC123786.1, AC123912.2, AC124057.1, AC124276.1, AC125494.1, AC125603.1, AC125613.1, AC126175.2, AC126696.1, AC126763.1, AC126773.6, AC127002.2, AC127024.2, AC127496.5, AC127496.6, AC127522.1, AC128687.2, AC128709.1, AC128709.3, AC129492.2, AC129510.1, AC130343.2,
AC130371.1, AC131212.1, AC131235.3, AC131274.1, AC131274.4, AC131934.1, AC132872.1, AC132872.2, AC132872.3, AC133106.1, AC133550.2, AC133550.3, AC133552.5, AC133919.1, AC133919.2, AC134043.2, AC134312.6, AC134349.1, AC134682.1, AC134772.1, AC135048.2, AC135048.3, AC135050.3, AC135050.5, AC135178.4,
AC135279.4, AC135371.1, AC135782.3, AC136475.3, AC136475.4, AC136475.5, AC136475.9, AC136698.1, AC137579.1, AC137590.2, AC137630.3, AC137834.2, AC138028.4, AC138207.4, AC138393.3, AC138466.1, AC138466.3, AC138512.1, AC138932.5, AC139100.1, AC139149.1, AC139493.2, AC139530.1, AC139887.1, AC140725.1,
AC142472.1, AC144450.1, AC144831.1, AC144836.1, AC145124.1, AC145207.2, AC145285.2, AC145285.3, AC145285.6, AC147067.1, AC211433.2, AC211476.2, AC231533.1, AC233280.1, AC233728.1, AC233992.1, AC233992.3, AC234917.1, AC239799.1, AC242426.2, AC242426.3, AC243547.2, AC243571.2, AC243585.2, AC243829.1,
AC243830.2, AC244250.1, AC244452.3, AC244453.2, AC244517.11, AC245014.1, AC245014.3, AC245041.2, AC245052.1, AC245140.2, AC245452.5, AC245884.1, AC245884.10, AC245884.8, AC245884.9, AC246785.3, AC246787.2, AC254629.1, AC254633.1, ACAA1, ACAA2, ACAA2P1, ACACA, ACACB, ACAD10,
ACAD11, ACAD8, ACAD9, ACADL, ACADM, ACADS, ACADSB, ACADVL, ACAP1, ACAP2, ACAP3, ACAT1, ACAT2, ACBD3, ACBD4, ACBD5, ACBD7, ACCS, ACD, ACE, ACE2, ACE2-DT, ACER1, ACER2, ACER3,
ACHE, ACIN1, ACKR2, ACLY, ACO1, ACO2, ACOT1, ACOT11, ACOT13, ACOT2, ACOT7, ACOT8, ACOT9, ACOX1, ACOX2, ACOX3, ACOXL, ACP1, ACP2, ACP3, ACP6, ACP7, ACRBP, ACSBG1, ACSF2,
ACSF3, ACSL1, ACSL3, ACSL4, ACSL6, ACSM1, ACSM2B, ACSM3, ACSS1, ACSS2, ACSS3, ACTA2, ACTB, ACTC1, ACTG1, ACTG1P25, ACTL6A, ACTL6B, ACTL8, ACTMAP, ACTN1, ACTN1-DT, ACTN2, ACTN3, ACTN4,
ACTR10, ACTR1A, ACTR1B, ACTR2, ACTR3, ACTR3B, ACTR3C, ACTR5, ACTR6, ACTR8, ACVR1, ACVR1B, ACVR1C, ACVR2A, ACVR2B, ACVR2B-AS1, ACY1, ACY3, ACYP1, ACYP2, AD000671.3, ADA, ADA2, ADAD2, ADAM10,
ADAM11, ADAM15, ADAM17, ADAM19, ADAM22, ADAM29, ADAM32, ADAM3A, ADAM8, ADAM9, ADAMTS1, ADAMTS10, ADAMTS12, ADAMTS14, ADAMTS15, ADAMTS17, ADAMTS18, ADAMTS19, ADAMTS3, ADAMTS4, ADAMTS5, ADAMTS6, ADAMTS7, ADAMTS7P4, ADAMTS9,
ADAMTSL1, ADAMTSL3, ADAMTSL4, ADAMTSL5, ADAP1, ADAP2, ADAR, ADARB1, ADARB2, ADAT1, ADAT2, ADAT3, ADCK1, ADCK2, ADCK5, ADCY1, ADCY2, ADCY3, ADCY4, ADCY5, ADCY6, ADCY6-DT, ADCY7, ADCY9, ADD1,
ADD2, ADD3, ADD3-AS1, ADGB, ADGB-DT, ADGRA2, ADGRA3, ADGRB2, ADGRB3, ADGRD1, ADGRE2, ADGRE3, ADGRE5, ADGRF1, ADGRF3, ADGRF5, ADGRG1, ADGRG5, ADGRG6, ADGRG7, ADGRL1, ADGRL1-AS1, ADGRL2, ADGRV1, ADH5,
ADH6, ADHFE1, ADI1, ADIG, ADIPOQ, ADIPOR1, ADIPOR2, ADIRF, ADISSP, ADK, ADM, ADM2, ADNP, ADNP-AS1, ADNP2, ADO, ADORA1, ADORA2A, ADORA2B, ADPGK, ADPGK-AS1, ADPRH, ADPRHL1, ADPRM, ADPRS,
ADRA1B, ADRA1D, ADRA2A, ADRA2B, ADRA2C, ADRB1, ADRM1, ADSL, ADSS1, ADSS2, ADTRP, AEBP2, AEN, AF064858.3, AF067845.5, AF111167.1, AF111169.2, AF127936.1, AF129075.2, AF129408.1, AF213884.3, AF241728.1, AFAP1, AFAP1-AS1, AFAP1L1,
AFDN, AFF1, AFF3, AFF4, AFF4-DT, AFG1L, AFG2A, AFG2B, AFG3L1P, AFG3L2, AFMID, AFTPH, AGA, AGAP1, AGAP1-IT1, AGAP2, AGAP3, AGBL2, AGBL3, AGBL4, AGBL4-AS1, AGBL5, AGBL5-AS1, AGER, AGFG1,
AGFG2, AGGF1, AGK, AGK-DT, AGL, AGMO, AGO1, AGO2, AGO3, AGO4, AGPAT1, AGPAT2, AGPAT3, AGPAT4, AGPAT5, AGPS, AGPS-DT, AGR2, AGRN, AGTPBP1, AGTR1, AGTRAP, AGXT2, AHCTF1, AHCY,
AHCYL1, AHCYL2, AHDC1, AHI1, AHI1-DT, AHNAK, AHNAK2, AHR, AHRR, AHSA1, AHSA2P, AIDA, AIF1L, AIFM1, AIFM1P1, AIFM2, AIFM3, AIG1, AIM2, AIMP1, AIMP2, AIP, AIPL1, AIRE, AIRIM,
AJ003147.2, AJ009632.2, AJUBA, AK1, AK2, AK3, AK4, AK5, AK6, AK7, AK8, AK9, AKAP1, AKAP1-DT, AKAP10, AKAP11, AKAP12, AKAP13, AKAP17A, AKAP19, AKAP2, AKAP3, AKAP5, AKAP6, AKAP7,
AKAP8, AKAP8L, AKAP9, AKIP1, AKIRIN1, AKIRIN2, AKNA, AKNAD1, AKR1A1, AKR1B1, AKR1B10, AKR1C1, AKR1C2, AKR1D1, AKR1E2, AKR7A2, AKT1, AKT1S1, AKT2, AKT3, AKTIP, AL008635.1, AL008718.2, AL009181.1, AL020996.1,
AL020997.2, AL021578.1, AL021878.2, AL022157.1, AL022313.2, AL022315.1, AL022323.2, AL022323.5, AL023284.4, AL023803.3, AL023806.1, AL023881.1, AL031118.1, AL031123.2, AL031429.2, AL031432.3, AL031663.3, AL031665.2, AL031710.2, AL031848.1, AL031848.2, AL033381.2, AL033504.1, AL033528.2, AL034374.1,
AL034376.2, AL034397.2, AL034428.1, AL034548.1, AL035404.2, AL035420.3, AL035427.1, AL035701.1, AL049541.1, AL049569.1, AL049597.2, AL049651.2, AL049780.2, AL049796.1, AL049840.4, AL050403.2, AL078604.2, AL080251.1, AL080276.2, AL080317.1, AL096814.1, AL096828.1, AL096869.3, AL109614.1, AL109811.1,
AL109811.4, AL109945.1, AL109976.1, AL117332.1, AL117335.1, AL117378.2, AL117379.1, AL118522.1, AL118558.3, AL121578.3, AL121672.1, AL121672.3, AL121761.1, AL121820.2, AL121829.2, AL121906.1, AL121944.1, AL121985.1, AL121987.1, AL132642.1, AL132712.1, AL132801.1, AL132857.1, AL133268.3, AL133279.2,
AL133346.1, AL133372.2, AL133387.1, AL133396.2, AL133551.1, AL135905.1, AL136131.2, AL136131.3, AL136141.1, AL136172.1, AL136301.1, AL136304.1, AL136309.4, AL136361.1, AL136376.1, AL136439.1, AL136982.7, AL136985.2, AL136987.1, AL137009.1, AL137027.1, AL137060.3, AL137798.1, AL137802.1, AL137802.2,
AL137856.1, AL138731.1, AL138760.1, AL138762.1, AL138767.1, AL138767.2, AL138831.1, AL138831.2, AL138885.2, AL138895.1, AL138899.1, AL138966.2, AL138995.1, AL139023.1, AL139035.1, AL139099.4, AL139123.1, AL139130.1, AL139246.4, AL139246.5, AL139286.2, AL139288.1, AL139384.2, AL139412.1, AL139420.2,
AL139424.1, AL139807.1, AL157373.2, AL157392.3, AL157400.3, AL157400.5, AL157414.1, AL157813.1, AL157888.1, AL157904.1, AL157938.2, AL158151.3, AL158152.2, AL158832.1, AL158835.2, AL158847.1, AL160271.2, AL160286.3, AL160290.1, AL160291.1, AL160313.1, AL160408.2, AL160411.1, AL161421.1, AL161640.1,
AL161668.1, AL161668.4, AL161669.3, AL161729.1, AL161756.1, AL161772.1, AL161782.1, AL161785.3, AL161937.1, AL162171.1, AL162231.2, AL162258.2, AL162274.1, AL162311.3, AL162386.2, AL162399.1, AL162412.1, AL162497.1, AL162591.2, AL162595.2, AL162713.1, AL162724.1, AL352984.1, AL353593.1, AL353622.2,
AL353708.1, AL353708.3, AL353771.1, AL353801.3, AL353803.2, AL353803.4, AL354707.1, AL354811.1, AL354836.1, AL354892.1, AL354919.2, AL354984.1, AL355001.2, AL355075.3, AL355075.4, AL355297.2, AL355472.2, AL355472.3, AL355490.2, AL355803.1, AL355870.1, AL355994.3, AL356019.1, AL356310.1, AL356311.1,
AL356441.1, AL356488.2, AL356652.1, AL356740.3, AL356859.1, AL357033.1, AL357054.4, AL357078.1, AL357127.1, AL357140.2, AL357314.1, AL357558.1, AL357873.1, AL357936.1, AL358334.1, AL358334.3, AL358472.4, AL358473.1, AL358613.2, AL358790.1, AL358933.1, AL359182.1, AL359258.2, AL359317.1, AL359397.1,
AL359555.1, AL359710.1, AL359711.2, AL359764.1, AL359878.1, AL359915.1, AL360012.1, AL360181.1, AL360182.2, AL360268.1, AL360270.3, AL365295.1, AL365356.4, AL365436.2, AL390066.1, AL390195.1, AL390294.1, AL390816.2, AL390860.1, AL390866.1, AL391069.3, AL391261.2, AL391262.1, AL391421.1, AL391834.2,
AL391863.2, AL392046.1, AL392083.1, AL392086.1, AL392172.1, AL442128.2, AL445237.1, AL445248.1, AL445471.2, AL445490.1, AL445645.1, AL445647.1, AL445685.1, AL449266.1, AL449423.1, AL450267.1, AL450344.3, AL450345.1, AL450423.1, AL450468.2, AL450990.1, AL450992.1, AL451007.2, AL451069.2, AL451085.1,
AL499627.1, AL512274.1, AL512288.1, AL512380.2, AL512598.1, AL512604.3, AL512625.2, AL513165.1, AL513211.1, AL513285.1, AL513314.1, AL513320.1, AL513534.2, AL583722.1, AL583722.2, AL589684.1, AL589739.1, AL589765.6, AL589843.1, AL589990.1, AL590068.1, AL590385.1, AL590666.3, AL590714.1, AL590787.1,
AL590822.1, AL590867.1, AL591222.1, AL591721.1, AL591845.1, AL592071.1, AL592146.1, AL592166.1, AL592295.4, AL592430.2, AL592494.2, AL596087.3, AL596094.1, AL603840.1, AL606970.2, AL627171.1, AL645608.1, AL645608.4, AL645608.5, AL645608.7, AL645608.8, AL645924.1, AL645939.4, AL645941.1, AL645941.3,
AL662791.1, AL662844.4, AL669970.2, AL672277.1, AL683807.2, AL691403.2, AL691432.2, AL691482.3, AL713965.1, AL731577.2, AL732314.6, AL807740.1, AL807761.3, AL844908.1, AL928654.2, ALAD, ALAS1, ALAS2, ALCAM, ALDH16A1, ALDH18A1, ALDH1A2, ALDH1A3, ALDH1A3-AS1, ALDH1B1,
ALDH1L1, ALDH1L2, ALDH2, ALDH3A1, ALDH3A2, ALDH3B1, ALDH3B2, ALDH4A1, ALDH5A1, ALDH6A1, ALDH7A1, ALDH9A1, ALDOA, ALDOC, ALG1, ALG10, ALG10B, ALG11, ALG12, ALG13, ALG14, ALG1L10P, ALG1L2, ALG1L9P, ALG2,
ALG3, ALG5, ALG6, ALG8, ALG9, ALK, ALKAL2, ALKBH2, ALKBH3, ALKBH3-AS1, ALKBH4, ALKBH5, ALKBH6, ALKBH7, ALKBH8, ALMS1, ALOX12, ALOX12B, ALOX15, ALOX5, ALOX5AP, ALOXE3, ALPK1, ALPK2, ALPK3,
ALPL, ALS2, ALS2CL, ALX4, ALYREF, AMACR, AMBRA1, AMD1, AMDHD1, AMDHD2, AMER1, AMER3, AMFR, AMHR2, AMIGO1, AMIGO2, AMIGO3, AMMECR1, AMMECR1L, AMN, AMN1, AMN1-AS1, AMOT, AMOTL1, AMOTL2,
AMPD2, AMPD3, AMPH, AMZ1, AMZ2, AMZ2P1, ANAPC1, ANAPC10, ANAPC11, ANAPC13, ANAPC15, ANAPC16, ANAPC2, ANAPC4, ANAPC5, ANAPC7, ANG, ANGEL1, ANGEL2, ANGPT1, ANGPTL2, ANGPTL4, ANGPTL6, ANK1, ANK2,
ANK3, ANKAR, ANKDD1B, ANKEF1, ANKFN1, ANKFY1, ANKH, ANKHD1, ANKHD1-DT, ANKHD1-EIF4EBP3, ANKIB1, ANKLE2, ANKMY1, ANKMY2, ANKRA2, ANKRD10, ANKRD11, ANKRD11-AS2, ANKRD12, ANKRD13A, ANKRD13B, ANKRD13C, ANKRD13C-DT, ANKRD13D, ANKRD16,
ANKRD17, ANKRD17-DT, ANKRD18B, ANKRD19P, ANKRD2, ANKRD20A1, ANKRD20A11P, ANKRD20A18P, ANKRD20A3P, ANKRD20A5P, ANKRD20A8P, ANKRD22, ANKRD23, ANKRD24, ANKRD26, ANKRD27, ANKRD28, ANKRD30B, ANKRD31, ANKRD33B, ANKRD33BP1, ANKRD34A, ANKRD34C-AS1, ANKRD36, ANKRD36B,
ANKRD36BP2, ANKRD36C, ANKRD37, ANKRD39, ANKRD40, ANKRD42, ANKRD42-DT, ANKRD44, ANKRD44-IT1, ANKRD45, ANKRD46, ANKRD49, ANKRD50, ANKRD52, ANKRD53, ANKRD54, ANKRD55, ANKRD55-AS1, ANKRD6, ANKRD60, ANKRD62, ANKRD63, ANKRD66, ANKRD9, ANKS1A,
ANKS1B, ANKS3, ANKS6, ANKUB1, ANKZF1, ANLN, ANO1, ANO10, ANO2, ANO3, ANO6, ANO7, ANO8, ANO9, ANOS1, ANP32A, ANP32B, ANP32E, ANPEP, ANTKMT, ANTXR1, ANTXR2, ANXA1, ANXA11, ANXA13,
ANXA2, ANXA2R, ANXA2R-AS1, ANXA3, ANXA4, ANXA5, ANXA6, ANXA7, ANXA8, ANXA8L1, ANXA9, AOPEP, AP000282.1, AP000347.2, AP000350.5, AP000547.3, AP000640.1, AP000692.2, AP000757.2, AP000769.2, AP000781.1, AP000842.1, AP000879.2, AP000892.1, AP000894.4,
AP000911.1, AP000915.1, AP000936.1, AP000944.1, AP001025.1, AP001062.1, AP001062.2, AP001062.3, AP001107.2, AP001107.3, AP001107.5, AP001116.1, AP001160.3, AP001172.2, AP001178.1, AP001178.2, AP001266.1, AP001267.1, AP001267.2, AP001267.4, AP001269.4, AP001363.2, AP001412.1, AP001432.1, AP001437.1,
AP001439.1, AP001442.1, AP001453.1, AP001453.2, AP001496.2, AP001619.1, AP001625.2, AP001626.1, AP001922.6, AP001970.1, AP001972.4, AP002358.1, AP002360.3, AP002433.1, AP002478.2, AP002770.1, AP002807.1, AP002815.1, AP002893.1, AP003031.1, AP003059.2, AP003064.2, AP003068.1, AP003068.3, AP003071.1,
AP003119.3, AP003128.1, AP003170.4, AP003174.1, AP003392.4, AP003419.2, AP003419.3, AP003550.1, AP003555.1, AP003717.1, AP003718.1, AP003774.1, AP003900.1, AP004550.1, AP004609.1, AP004609.3, AP005131.2, AP005137.2, AP005242.3, AP005262.2, AP005264.1, AP005273.1, AP005328.1, AP005329.3, AP005432.2,
AP005482.2, AP006219.1, AP006287.2, AP006547.1, AP006621.1, AP007216.1, AP1AR, AP1B1, AP1G1, AP1G2, AP1M1, AP1M2, AP1S1, AP1S2, AP1S3, AP2A1, AP2A2, AP2B1, AP2M1, AP2S1, AP3B1, AP3B2, AP3D1, AP3M1, AP3M2,
AP3S1, AP3S2, AP4B1, AP4E1, AP4M1, AP4S1, AP5B1, AP5M1, AP5S1, AP5Z1, APAF1, APBA1, APBA2, APBA3, APBB1, APBB1IP, APBB2, APBB3, APC, APC2, APCDD1, APCDD1L, APCDD1L-DT, APEH, APEX1,
APEX2, APH1A, APH1B, API5, APIP, APLF, APLP1, APLP2, APMAP, APOA5, APOBEC3B, APOBEC3C, APOBEC3D, APOBEC3G, APOC1, APOC1P1, APOC3, APOE, APOL1, APOL2, APOL3, APOL4, APOLD1, APOLTP, APOM,
APOO, APOOL, APP, APP-DT, APPBP2, APPL1, APPL2, APRT, APTR, APTX, AQP10, AQP11, AQP3, AQP4, AQP4-AS1, AQP5, AQP5-AS1, AQP6, AQP7, AQR, AR, ARAF, ARAP1, ARAP2, ARAP2-AS1,
ARAP3, ARB2A, ARC, ARCN1, AREG, AREL1, ARF1, ARF3, ARF4, ARF5, ARF6, ARFGAP1, ARFGAP2, ARFGAP3, ARFGEF1, ARFGEF1-DT, ARFGEF2, ARFGEF3, ARFIP1, ARFIP2, ARFRP1, ARG2, ARGLU1, ARHGAP1, ARHGAP10,
ARHGAP11A, ARHGAP11B-DT, ARHGAP12, ARHGAP15, ARHGAP17, ARHGAP18, ARHGAP19, ARHGAP19-SLIT1, ARHGAP20, ARHGAP21, ARHGAP22, ARHGAP23, ARHGAP24, ARHGAP25, ARHGAP26, ARHGAP27, ARHGAP28, ARHGAP29, ARHGAP29-AS1, ARHGAP31, ARHGAP31-AS1, ARHGAP32, ARHGAP33, ARHGAP4, ARHGAP40,
ARHGAP42, ARHGAP42-AS1, ARHGAP44, ARHGAP45, ARHGAP5, ARHGAP6, ARHGAP8, ARHGDIA, ARHGDIB, ARHGDIG, ARHGEF1, ARHGEF10, ARHGEF10L, ARHGEF11, ARHGEF12, ARHGEF15, ARHGEF16, ARHGEF17, ARHGEF17-AS1, ARHGEF18, ARHGEF19, ARHGEF2, ARHGEF2-AS1, ARHGEF2-AS2, ARHGEF25,
ARHGEF26, ARHGEF26-AS1, ARHGEF28, ARHGEF3, ARHGEF35, ARHGEF37, ARHGEF38, ARHGEF39, ARHGEF40, ARHGEF6, ARHGEF7, ARHGEF7-AS2, ARHGEF9, ARID1A, ARID1B, ARID2, ARID3A, ARID3B, ARID3C, ARID4A, ARID4B, ARID5A, ARID5B, ARIH1, ARIH2,
ARIH2OS, ARK2C, ARK2N, ARL1, ARL10, ARL11, ARL13B, ARL14EP, ARL14EPL, ARL15, ARL16, ARL17A, ARL2, ARL2-SNX15, ARL2BP, ARL3, ARL4A, ARL4C, ARL4D, ARL5A, ARL5B, ARL6, ARL6IP1, ARL6IP4, ARL6IP5,
ARL6IP6, ARL8A, ARL8B, ARMC1, ARMC10, ARMC12, ARMC2, ARMC3, ARMC5, ARMC6, ARMC7, ARMC8, ARMC9, ARMCX1, ARMCX2, ARMCX3, ARMCX4, ARMCX5, ARMCX5-GPRASP2, ARMCX6, ARMH1, ARMH3, ARMH4, ARNT, ARNT2,
ARNT2-DT, ARPC1A, ARPC1B, ARPC2, ARPC3, ARPC4, ARPC4-TTLL3, ARPC5, ARPC5L, ARPIN, ARPIN-AP3S2, ARPP19, ARPP21, ARRB1, ARRB2, ARRDC1, ARRDC1-AS1, ARRDC2, ARRDC3, ARRDC3-AS1, ARRDC4, ARSA, ARSD, ARSG, ARSJ,
ARSK, ART5, ARTN, ARV1, ARVCF, AS3MT, ASAH1, ASAH2B, ASAP1, ASAP2, ASAP3, ASB1, ASB10, ASB13, ASB16-AS1, ASB6, ASB7, ASB8, ASB9, ASCC1, ASCC2, ASCC3, ASCL2, ASF1A, ASF1B,
ASGR1, ASH1L, ASH1L-AS1, ASH2L, ASIC1, ASIC2, ASIC3, ASIC4, ASL, ASNS, ASNSD1, ASPDH, ASPG, ASPH, ASPHD1, ASPHD2, ASPM, ASPNAT, ASPSCR1, ASRGL1, ASS1, ASS1P1, ASTE1, ASTL, ASTN2,
ASTN2-AS1, ASXL1, ASXL2, ASZ1, ATAD1, ATAD2, ATAD2B, ATAD3A, ATAD3B, ATAD5, ATAT1, ATCAY, ATE1, ATF1, ATF2, ATF3, ATF4, ATF5, ATF6, ATF6-DT, ATF6B, ATF7, ATF7-NPFF, ATF7IP, ATF7IP2,
ATG10, ATG101, ATG12, ATG13, ATG14, ATG16L1, ATG16L2, ATG2A, ATG3, ATG4A, ATG4B, ATG4C, ATG4D, ATG5, ATG7, ATG9A, ATG9B, ATIC, ATL1, ATL2, ATL3, ATM, ATMIN, ATMINP1, ATN1,
ATOH8, ATOSA, ATOSB, ATOX1, ATP10A, ATP10D, ATP11A, ATP11B, ATP11C, ATP13A1, ATP13A2, ATP13A3, ATP13A4, ATP13A5, ATP1A1, ATP1A1-AS1, ATP1A3, ATP1B1, ATP1B2, ATP1B3, ATP23, ATP2A1, ATP2A1-AS1, ATP2A2, ATP2A3,
ATP2B1, ATP2B1-AS1, ATP2B2, ATP2B2-IT1, ATP2B4, ATP2C1, ATP2C2, ATP4A, ATP5F1A, ATP5F1B, ATP5F1C, ATP5F1D, ATP5F1E, ATP5IF1, ATP5MC1, ATP5MC2, ATP5MC3, ATP5ME, ATP5MF, ATP5MF-PTCD1, ATP5MFP1, ATP5MG, ATP5MJ, ATP5MK, ATP5PB,
ATP5PD, ATP5PDP1, ATP5PDP3, ATP5PF, ATP5PO, ATP6AP1, ATP6AP1-DT, ATP6AP2, ATP6V0A1, ATP6V0A2, ATP6V0A4, ATP6V0B, ATP6V0C, ATP6V0CP3, ATP6V0D1, ATP6V0D1-DT, ATP6V0E1, ATP6V0E1P4, ATP6V0E2, ATP6V0E2-AS1, ATP6V1A, ATP6V1B1-AS1, ATP6V1B2, ATP6V1C1, ATP6V1C2
